GO term: negative regulation of protein phosphorylation
Species: Caenorhabditis elegans
Database: Gene Ontology annotations
Description: Any process that stops, prevents or reduces the rate of addition of phosphate groups to amino acids within a protein.
Identifier: GO:0001933
Synonyms: down regulation of protein amino acid phosphorylation; down-regulation of protein amino acid phosphorylation; downregulation of protein amino acid phosphorylation; negative regulation of protein amino acid phosphorylation
Parent terms: is a regulation of protein phosphorylation; is a negative regulation of protein modification process; is a negative regulation of phosphorylation
Regulates: negatively regulates protein phosphorylation
Aspect: biological process
Evidence codes: IMP mutant phenotype

Genes annotated directly (2):
- vhp-1 (Tyrosine-protein phosphatase vhp-1;protein-tyrosine-phosphatase): involved in, IMP (has input kgb-1; has input pmk-1; happens during WBls:0000109; has input kgb-1; has input pmk-1) PMID:22554143
- pie-1 (Pharynx and intestine in excess protein 1): involved in, IMP PMID:18202370
